LNPK (Homo sapiens): relations recorded in curated interaction databases

LNPK interacts with ACBD3 (BioGRID) [PMID 34079125]; ACSL3 (BioGRID) [PMID 34079125]; AGL (BioGRID) [PMID 35120648]; ALDH3A2 (BioGRID) [PMID 34079125]; AMFR (BioGRID) [PMID 27387505]; ANKLE2 (BioGRID) [PMID 34079125]; ANO10 (BioGRID) [PMID 34079125]; ANXA1 (IntAct/BioGRID) [PMID 32296183]; ARCN1 (BioGRID) [PMID 27716508]; ARF1 (BioGRID) [PMID 34079125]; ARHGAP1 (BioGRID) [PMID 34079125]; ARL6IP5 (BioGRID) [PMID 34079125]; ATG2A (IntAct) [PMID 31412244]; ATL1 (BioGRID) [PMID 34079125]; ATP1B3 (IntAct/BioGRID) [PMID 26186194, 28514442, 33961781]; ATP2A1 (BioGRID) [PMID 34079125]; ATP6AP2 (BioGRID) [PMID 34079125]; AUP1 (BioGRID) [PMID 34079125]; B3GAT1 (BioGRID) [PMID 34079125]; BCAP31 (BioGRID) [PMID 34079125]; CA9 (BioGRID) [PMID 28692057]; CAMLG (BioGRID) [PMID 34079125]; CAND1 (BioGRID) [PMID 31511573, 35120648]; CANX (BioGRID) [PMID 34079125]; CCDC47 (BioGRID) [PMID 34079125].
LNPK interacts with CCDC6 (BioGRID) [PMID 32062451, 33961781]; CD1B (IntAct/BioGRID) [PMID 26186194, 28514442, 33961781]; CDIPT (BioGRID) [PMID 34079125]; CDK5RAP3 (BioGRID) [PMID 34079125]; CDKAL1 (BioGRID) [PMID 34079125]; CERS2 (BioGRID) [PMID 34079125]; CFTR (IntAct) [PMID 36012204]; CHMP1A (IntAct/BioGRID/HPRD) [PMID 17353931]; CHMP7 (BioGRID) [PMID 34079125]; CHRNA9 (IntAct/BioGRID) [PMID 26186194, 28514442, 33961781]; CISD2 (BioGRID) [PMID 34079125]; CKAP4 (BioGRID) [PMID 34079125]; CLCC1 (BioGRID) [PMID 34079125]; CLEC4D (BioGRID) [PMID 34709727]; CLEC4E (BioGRID) [PMID 34709727]; CLMN (BioGRID) [PMID 34079125]; CNGA3 (IntAct/BioGRID) [PMID 28514442]; COG7 (BioGRID) [PMID 33961781]; COPA (BioGRID) [PMID 27716508]; COPB1 (BioGRID) [PMID 27716508]; CUL3 (BioGRID) [PMID 27716508, 32433973]; CYB5A (BioGRID) [PMID 34079125]; CYB5B (BioGRID) [PMID 34079125]; DDRGK1 (BioGRID) [PMID 34079125]; DERL1 (BioGRID) [PMID 34079125].
LNPK interacts with DHCR7 (BioGRID) [PMID 34079125]; DHFR2 (BioGRID) [PMID 34079125]; DHRS7 (BioGRID) [PMID 34079125]; DNAJC1 (BioGRID) [PMID 33957083, 34079125]; DNAJC16 (BioGRID) [PMID 34079125]; DNAJC25 (BioGRID) [PMID 33957083]; DNAJC5 (BioGRID) [PMID 33961781]; DOLPP1 (BioGRID) [PMID 34079125]; DPP4 (BioGRID) [PMID 34709727]; DSG2 (BioGRID) [PMID 34079125]; EDA (IntAct/BioGRID) [PMID 26186194, 28514442, 33961781]; EI24 (BioGRID) [PMID 34079125]; EIF2AK3 (BioGRID) [PMID 34079125]; ELAVL1 (BioGRID) [PMID 19322201]; ELOVL2 (BioGRID) [PMID 34079125]; ELOVL5 (BioGRID) [PMID 34079125]; EMC8 (BioGRID) [PMID 34079125]; EMD (BioGRID) [PMID 34079125]; ESYT1 (BioGRID) [PMID 34079125]; ESYT2 (BioGRID) [PMID 34079125]; FAF2 (BioGRID) [PMID 34079125]; FASN (BioGRID) [PMID 27716508]; FKBP8 (BioGRID) [PMID 34079125]; FNDC3A (BioGRID) [PMID 34079125]; GJD3 (BioGRID) [PMID 34079125].
LNPK interacts with GOLT1B (IntAct/BioGRID) [PMID 26496610]; GPAT3 (BioGRID) [PMID 34079125]; GPAT4 (BioGRID) [PMID 34079125]; GPR35 (BioGRID) [PMID 33961781]; GRAMD1A (BioGRID) [PMID 34079125]; H3C1 (BioGRID) [PMID 34079125]; H3C10 (BioGRID) [PMID 34079125]; H3C11 (BioGRID) [PMID 34079125]; H3C12 (BioGRID) [PMID 34079125]; H3C2 (BioGRID) [PMID 34079125]; H3C3 (BioGRID) [PMID 34079125]; H3C4 (BioGRID) [PMID 34079125]; H3C6 (BioGRID) [PMID 34079125]; H3C7 (BioGRID) [PMID 34079125]; H3C8 (BioGRID) [PMID 34079125]; HLA-C (BioGRID) [PMID 34079125]; HM13 (BioGRID) [PMID 34079125]; HMOX2 (BioGRID) [PMID 34079125]; HRAS (IntAct) [PMID 30194290]; HSD17B11 (BioGRID) [PMID 34079125]; HSD3B7 (BioGRID) [PMID 34079125]; HSPA1A (BioGRID) [PMID 34079125]; HSPA1B (BioGRID) [PMID 34079125]; HSPA7 (BioGRID) [PMID 34079125]; HTR3C (BioGRID) [PMID 26186194].
LNPK interacts with IFT70B (IntAct/BioGRID) [PMID 27173435]; IGF2R (BioGRID) [PMID 34079125]; INF2 (BioGRID) [PMID 34079125]; IPPK (IntAct/BioGRID) [PMID 28514442]; ITGB1 (BioGRID) [PMID 34079125]; ITPR1 (BioGRID) [PMID 34079125]; ITPR2 (BioGRID) [PMID 34079125]; ITPR3 (BioGRID) [PMID 34079125]; JPH1 (BioGRID) [PMID 34079125]; KLHL12 (IntAct/BioGRID) [PMID 27716508, 32296183, 32433973, 35120648]; KRAS (IntAct/BioGRID) [PMID 30194290]; KTN1 (BioGRID) [PMID 34079125]; LBR (BioGRID) [PMID 34079125]; LEMD3 (BioGRID) [PMID 34079125]; LLGL2 (IntAct/BioGRID) [PMID 26496610]; LMAN1 (BioGRID) [PMID 34079125]; LMBR1L (BioGRID) [PMID 31073040]; LMF2 (BioGRID) [PMID 34079125]; LMNB1 (BioGRID) [PMID 34079125]; LMNB2 (BioGRID) [PMID 34079125]; LMO3 (IntAct/BioGRID) [PMID 32296183]; LPAR1 (IntAct/BioGRID) [PMID 26186194, 28514442]; LPAR2 (BioGRID) [PMID 33961781]; LRIG2 (BioGRID) [PMID 34079125]; LRRC59 (BioGRID) [PMID 34079125].
LNPK interacts with LSG1 (BioGRID) [PMID 34079125]; LYPD3 (IntAct/BioGRID) [PMID 26186194, 28514442]; MACO1 (BioGRID) [PMID 34079125]; MAPT (IntAct) [PMID 35063084]; MARCKS (BioGRID) [PMID 34079125]; MBOAT2 (BioGRID) [PMID 34079125]; MBOAT7 (BioGRID) [PMID 34079125]; METTL9 (BioGRID) [PMID 33961781]; MIA3 (BioGRID) [PMID 34079125]; MLST8 (BioGRID) [PMID 32433973]; MOSPD2 (BioGRID) [PMID 34079125]; MTDH (BioGRID) [PMID 34079125]; MTOR (BioGRID) [PMID 32433973]; MXRA7 (BioGRID) [PMID 34079125]; NBAS (BioGRID) [PMID 34079125]; NCDN (BioGRID) [PMID 28561026]; NDC1 (BioGRID) [PMID 34079125]; NEMP1 (BioGRID) [PMID 34079125]; NOC4L (IntAct/BioGRID) [PMID 32296183]; NRAS (IntAct/BioGRID) [PMID 30194290]; NSDHL (BioGRID) [PMID 34079125]; NUDCD3 (BioGRID) [PMID 27716508]; NUP155 (BioGRID) [PMID 34079125]; OBI1 (BioGRID) [PMID 27716508]; OGT (BioGRID) [PMID 32994395].
LNPK interacts with OSBPL2 (BioGRID) [PMID 34079125]; OSBPL8 (BioGRID) [PMID 34079125]; OTULINL (BioGRID) [PMID 31056421]; PANX1 (BioGRID) [PMID 34079125]; PAX6 (IntAct/BioGRID) [PMID 32296183]; PCM1 (BioGRID) [PMID 32062451, 33961781]; PDCL (BioGRID) [PMID 34079125]; PDE3B (BioGRID) [PMID 34079125]; PDZD8 (BioGRID) [PMID 34079125]; PGRMC1 (BioGRID) [PMID 34079125]; PGRMC2 (BioGRID) [PMID 34079125]; PHKA1 (BioGRID) [PMID 35120648]; PHKB (BioGRID) [PMID 35120648]; PHKG2 (BioGRID) [PMID 35120648]; PKMYT1 (BioGRID) [PMID 34079125]; PLIN3 (IntAct/BioGRID) [PMID 32296183]; PLXNB2 (BioGRID) [PMID 34079125]; POR (BioGRID) [PMID 34079125]; PREB (BioGRID) [PMID 34079125]; PTPN1 (BioGRID) [PMID 34079125]; PTPN2 (BioGRID) [PMID 34079125]; PXMP2 (BioGRID) [PMID 34079125]; RAB35 (BioGRID) [PMID 34079125]; RAB3B (BioGRID) [PMID 34079125]; RAB3GAP1 (BioGRID) [PMID 34079125].
LNPK interacts with RAB3GAP2 (BioGRID) [PMID 34079125]; RAB4A (BioGRID) [PMID 34079125]; RAB5A (BioGRID) [PMID 34079125]; RAB7A (BioGRID) [PMID 34079125, 34432599]; RAB9A (BioGRID) [PMID 34079125]; RABL3 (BioGRID) [PMID 34079125]; RANBP6 (IntAct/BioGRID) [PMID 28514442]; RBX1 (BioGRID) [PMID 32433973]; REEP5 (BioGRID) [PMID 34079125]; RET (BioGRID) [PMID 32062451, 33961781]; RETREG1 (BioGRID) [PMID 34079125]; RHBDD1 (BioGRID) [PMID 31177093]; RICTOR (BioGRID) [PMID 32433973]; RINT1 (BioGRID) [PMID 34079125]; RNF4 (BioGRID) [PMID 29180619]; RPN1 (BioGRID) [PMID 34079125]; RPN2 (BioGRID) [PMID 34079125, 36168628]; RPTOR (BioGRID) [PMID 32433973]; RTN1 (BioGRID) [PMID 34079125]; RTN3 (BioGRID) [PMID 34079125]; RTN4 (BioGRID) [PMID 34079125]; SAAL1 (BioGRID) [PMID 33961781]; SAMD4A (BioGRID) [PMID 34079125]; SCD5 (BioGRID) [PMID 34079125]; SCFD1 (BioGRID) [PMID 34079125].
LNPK interacts with SEC16A (BioGRID) [PMID 27716508]; SEC22B (BioGRID) [PMID 34079125]; SEC24A (BioGRID) [PMID 34079125]; SEC24C (BioGRID) [PMID 27716508]; SEC61B (BioGRID) [PMID 32788342, 34079125]; SEC62 (BioGRID) [PMID 34079125]; SEC63 (BioGRID) [PMID 33957083, 34079125]; SELENOS (BioGRID) [PMID 34079125]; SENP2 (BioGRID) [PMID 34079125]; SLC12A2 (BioGRID) [PMID 34079125]; SLC15A3 (IntAct/BioGRID) [PMID 30833792]; SLC25A46 (BioGRID) [PMID 32877691]; SLC33A1 (BioGRID) [PMID 34079125]; SLC34A2 (IntAct/BioGRID) [PMID 28514442]; SLC39A4 (IntAct/BioGRID) [PMID 26186194, 28514442]; SLC4A7 (BioGRID) [PMID 34079125]; SLC51A (IntAct/BioGRID) [PMID 28514442]; SLC5A8 (IntAct/BioGRID) [PMID 28514442]; SLC7A1 (IntAct/BioGRID) [PMID 28514442]; SLMAP (BioGRID) [PMID 34079125]; SMCR8 (BioGRID) [PMID 34079125]; SMPD4 (BioGRID) [PMID 34079125]; SNAP47 (BioGRID) [PMID 34079125]; SNX19 (BioGRID) [PMID 34079125]; SOAT1 (BioGRID) [PMID 34079125].
LNPK interacts with SPCS2 (BioGRID) [PMID 34079125]; SPRING1 (IntAct/BioGRID) [PMID 28514442]; SRPRA (BioGRID) [PMID 34079125]; SSR1 (BioGRID) [PMID 34079125]; ST7 (BioGRID) [PMID 29395067]; STBD1 (BioGRID) [PMID 34079125]; STIM1 (BioGRID) [PMID 34079125]; STIM2 (BioGRID) [PMID 34079125]; STT3B (BioGRID) [PMID 34079125]; STX18 (BioGRID) [PMID 34079125]; STX4 (BioGRID) [PMID 34079125]; STX5 (BioGRID) [PMID 34079125]; STX7 (BioGRID) [PMID 34079125]; SUN1 (BioGRID) [PMID 34079125]; SYAP1 (BioGRID) [PMID 34079125]; SYNE1 (BioGRID) [PMID 34079125]; SYNE2 (BioGRID) [PMID 34079125]; SYNPR (IntAct/BioGRID) [PMID 26186194, 28514442, 33961781]; SYP (IntAct/BioGRID) [PMID 32296183]; TACC1 (BioGRID) [PMID 34079125]; TACR1 (IntAct/BioGRID) [PMID 28514442]; TAPT1 (BioGRID) [PMID 34079125]; TCTN2 (IntAct/BioGRID) [PMID 26638075]; TCTN3 (IntAct/BioGRID) [PMID 26638075]; TEX2 (BioGRID) [PMID 34079125].
LNPK interacts with TEX264 (BioGRID) [PMID 34079125]; TFG (BioGRID) [PMID 27716508]; TMED3 (IntAct/BioGRID) [PMID 26186194, 28514442]; TMEM109 (BioGRID) [PMID 34079125]; TMEM131 (BioGRID) [PMID 34079125]; TMEM17 (IntAct/BioGRID) [PMID 26638075]; TMEM199 (BioGRID) [PMID 34079125]; TMEM209 (BioGRID) [PMID 34079125]; TMEM214 (BioGRID) [PMID 34079125]; TMEM216 (IntAct/BioGRID) [PMID 26638075]; TMEM67 (IntAct/BioGRID) [PMID 26638075]; TMEM74 (BioGRID) [PMID 33961781]; TMEM9 (BioGRID) [PMID 34079125]; TMPRSS11B (BioGRID) [PMID 34709727]; TMPRSS2 (BioGRID) [PMID 34709727]; TMPRSS4 (BioGRID) [PMID 34709727]; TMT1A (BioGRID) [PMID 34079125]; TMX1 (BioGRID) [PMID 34079125]; TOR1AIP1 (BioGRID) [PMID 34079125]; TOR1AIP2 (BioGRID) [PMID 34079125]; TPRA1 (IntAct/BioGRID) [PMID 28514442]; TRIM13 (BioGRID) [PMID 34079125]; TRPM7 (BioGRID) [PMID 34079125]; TYW1 (BioGRID) [PMID 34079125]; UBB (BioGRID) [PMID 34079125].
LNPK interacts with UBC (BioGRID) [PMID 27387505, 27716508]; UBE2D1 (BioGRID) [PMID 27387505]; UBE2J1 (BioGRID) [PMID 34079125]; UBXN4 (BioGRID) [PMID 34079125]; UFL1 (BioGRID) [PMID 34079125]; UNC93B1 (IntAct/BioGRID) [PMID 30833792]; USE1 (BioGRID) [PMID 34079125]; VAC14 (IntAct/BioGRID) [PMID 28514442]; VANGL1 (BioGRID) [PMID 34079125]; VAPA (BioGRID) [PMID 34079125]; VAPB (BioGRID) [PMID 34079125]; VCP (BioGRID) [PMID 27716508]; VEZT (BioGRID) [PMID 34079125]; VIPR2 (IntAct/BioGRID) [PMID 28514442]; VRK2 (BioGRID) [PMID 34079125]; WDR41 (BioGRID) [PMID 34079125]; WLS (BioGRID) [PMID 34079125]; YIF1A (IntAct/BioGRID) [PMID 32296183]; YKT6 (BioGRID) [PMID 34079125]; ZDHHC11 (IntAct/BioGRID) [PMID 28514442, 33961781]; ZFYVE27 (BioGRID) [PMID 34079125]; ZMPSTE24 (BioGRID) [PMID 34079125].